GO term: Elg1 RFC-like complex
Species: Sus scrofa
Database: Gene Ontology annotations
Description: A pentameric replication factor C (RLC) complex, which unloads the DNA polymerase processivity factor proliferating cell nuclear antigen (PCNA) from chromatin and has roles in telomere length regulation and other aspects of genome stability. In Saccharomyces the subunits are known as Elg1p, Rfc2p, Rfc3p, Rfc4p, and Rfc5p.
Identifier: GO:0031391
Synonyms: Elg1-RFC; Elg1-RLC; RFC (Elg1)
Parent terms: is a catalytic complex; part of chromosome
Aspect: cellular component
Evidence codes: IEA electronic annotation

Genes annotated directly (3):
- ATAD5 (ATPase family AAA domain containing 5): part of, IEA
- RFC1 (replication factor C subunit 1): part of, IEA
- RFC4 (replication factor C subunit 4): part of, IEA
